negative regulation of Wnt signaling pathway involved in heart development (GO:0003308)
Homo sapiens, miEAA, GO Annotations indirect mature

microRNAs (38):
hsa-miR-6819-5p, hsa-miR-7155-5p, hsa-miR-505-3p, hsa-miR-106b-5p, hsa-miR-6733-5p, hsa-miR-214-3p, hsa-miR-3609, hsa-miR-335-5p, hsa-miR-6766-5p, hsa-miR-106b-3p, hsa-miR-576-5p, hsa-miR-93-5p, hsa-miR-4664-5p, hsa-miR-342-5p, hsa-miR-190a-3p, hsa-miR-4263, hsa-miR-6756-5p, hsa-miR-608, hsa-miR-4651, hsa-miR-6747-5p, hsa-miR-106a-5p, hsa-miR-5011-5p, hsa-miR-526b-3p, hsa-miR-26b-5p, hsa-miR-1277-5p,
hsa-miR-6739-5p, hsa-miR-17-5p, hsa-miR-6737-5p, hsa-miR-450a-1-3p, hsa-miR-3924, hsa-miR-6812-5p, hsa-miR-548ah-5p, hsa-miR-4799-5p, hsa-miR-4463, hsa-miR-3153, hsa-miR-20a-5p, hsa-miR-20b-5p, hsa-miR-519d-3p
